cytoskeleton-dependent cytokinesis
Candida albicans SC5314, Gene Ontology annotations

A cytokinesis that involves the function of a set of proteins that are part of the microfilament or microtubule cytoskeleton.

Identifier: GO:0061640
Parent terms: is a cytokinesis
Child terms with annotated genes: mitotic cytokinesis (43); assembly of actomyosin apparatus involved in cytokinesis (12); contractile ring contraction (5); actomyosin contractile ring organization (17)
Aspect: biological process
Evidence codes: IBA biological aspect of ancestor

Genes annotated directly: involved in, IBA (7):
CDC10, CDC11, CDC12, CDC3, SEP7, SPR28, SPR3

Further genes annotated to more specific terms (41):
- HOF1 (formin-binding protein)
- MYO5 (myosin 5)
- BUD5 (Ras family guanine nucleotide exchange factor)
- BNR1 (Bnr1p)
- CAALFM_C106700WA (uncharacterized protein)
- MEA1 (Mea1p)
- INT1 (Int1p)
- CAALFM_CR01180WA (uncharacterized protein)
- GSC1 (1,3-beta-glucan synthase)
- BNI1 (formin)
- SPA2 (Spa2p)
- WAL1 (actin-binding protein)
- YPT31 (Rab family GTPase)
- KIN2 (serine/threonine protein kinase)
- MSB2 (Msb2p)
- RGD1 (Rgd1p)
- BUD31 (U2 snRNP complex subunit)
- CDC14 (phosphoprotein phosphatase)
- TPD3 (protein phosphatase 2A structural subunit)
- IQG1 (Iqg1p)
- MYO2 (myosin 2)
- BUD2 (Bud2p)
- COF1 (cofilin)
- SEC15 (Rab GTPase-binding exocyst subunit)
- TUB4 (gamma-tubulin)
- TPM2 (tropomyosin)
- CRZ1 (DNA-binding transcription factor)
- RSR1 (Ras family GTPase)
- MYO1 (myosin 1)
- CAALFM_C208960CA (uncharacterized protein)
- CHT3 (Cht3p)
- MLC1 (Mlc1p)
- SCP1 (Scp1p)
- ARP3 (actin-related protein 3)
- RVS161 (amphiphysin-like protein)
- CDC15 (serine/threonine protein kinase)
- CAALFM_C503370CA (uncharacterized protein)
- PPH21 (phosphoprotein phosphatase 2A catalytic subunit)
- SAC6 (fimbrin)
- CAALFM_C401950WA (F-actin-capping protein subunit beta)
- RAX2 (Rax2p)
